# gata

Organism: Homo sapiens
Source: Harmonizome dataset GeneRIF Biological Term Annotations
Set type: biological term
Association: gene-biological term associations from literature-supported statements describing functions of genes
Measurement: association by literature curation

Genes (40):
- TMEM88 (transmembrane protein 88)
- ABO (ABO, alpha 1-3-N-acetylgalactosaminyltransferase and alpha 1-3-galactosyltransferase)
- HBG1 (hemoglobin subunit gamma 1)
- RUNX1T1 (RUNX1 partner transcriptional co-repressor 1)
- IGF1 (insulin like growth factor 1)
- CORIN (corin, serine peptidase)
- GATA5 (GATA binding protein 5)
- FSHR (follicle stimulating hormone receptor)
- UTRN (utrophin)
- ALAS2 (5'-aminolevulinate synthase 2)
- GNRHR (gonadotropin releasing hormone receptor)
- GATA6 (GATA binding protein 6)
- CCR3 (C-C motif chemokine receptor 3)
- GATA3 (GATA binding protein 3)
- IL12RB2 (interleukin 12 receptor subunit beta 2)
- EPOR (erythropoietin receptor)
- GATA1 (GATA binding protein 1)
- NOS3 (nitric oxide synthase 3)
- POU2F1 (POU class 2 homeobox 1)
- YBX1 (Y-box binding protein 1)
- GATC (glutamyl-tRNA amidotransferase subunit C)
- ZFPM2 (zinc finger protein, FOG family member 2)
- STAR (steroidogenic acute regulatory protein)
- GATA2 (GATA binding protein 2)
- SLC19A1 (solute carrier family 19 member 1)
- GATA4 (GATA binding protein 4)
- WT1 (WT1 transcription factor)
- HBG2 (hemoglobin subunit gamma 2)
- SMARCA4 (SWI/SNF related BAF chromatin remodeling complex subunit ATPase 4)
- HSD3B2 (hydroxy-delta-5-steroid dehydrogenase, 3 beta- and steroid delta-isomerase 2)
- LRAT (lecithin retinol acyltransferase)
- FURIN (furin, paired basic amino acid cleaving enzyme)
- CBFA2T3 (CBFA2/RUNX1 partner transcriptional co-repressor 3)
- ACKR1 (atypical chemokine receptor 1 (Duffy blood group))
- JUN (Jun proto-oncogene, AP-1 transcription factor subunit)
- RUNX1 (RUNX family transcription factor 1)
- CTBP1 (C-terminal binding protein 1)
- IL13 (interleukin 13)
- AR (androgen receptor)
- VWF (von Willebrand factor)
